# carbon phosphorus lyase complex

Organism: Escherichia coli K-12
Source: Gene Ontology annotations
Aspect: cellular component
Evidence codes: IDA direct assay; IPI physical interaction

A protein complex which is capable of carbon phosphorus lyase activity.

Genes annotated directly (6):
- phnI (carbon-phosphorus lyase core complex subunit PhnI): part of, IDA PMID:21705661; IPI PMID:21705661
- phnJ (carbon-phosphorus lyase core complex subunit PhnJ): part of, IDA PMID:21705661; IPI PMID:21705661
- phnH (carbon-phosphorus lyase core complex subunit PhnH): part of, IDA PMID:21705661; IPI PMID:21705661
- phnK (carbon-phosphorus lyase ATP-binding protein PhnK): part of, IDA PMID:21705661; IPI PMID:21705661
- phnG (carbon-phosphorus lyase core complex subunit PhnG): part of, IDA PMID:21705661; IPI PMID:21705661
- phnL (carbon-phosphorus lyase ATP-binding protein PhnL): part of, IPI PMID:21705661

Identifier: GO:1904176
Parent terms: is a catalytic complex
